# ZNF721 (zinc finger protein 721)

Organism: Homo sapiens
Source: ChEA3 tissue library, circulatory
Content: genes co-expressed with the factor in samples of this tissue

Co-expressed genes (300):
ZNF571, SYCP2, CTXND1, CCDC144CP, ATF7IP2, CEP83, TAS2R4, CHN2, RP11-741G21.1, ZNF569, PLA2G2C, A1CF, GS1-124K5.2, RASAL1, CEACAM4, MPP7, GLCCI1, LAMTOR3P2, AC007679.4, BARX2, SNTN, RP11-820K3.3, KLRC1, CLNK, MARK2P4,
RP11-709A23.2, FFAR1, RP11-159F24.2, FAT2, DGKB, ZNF17, TRAJ50, RNF43, FCF1P7, PTPN2, TDRD6, TRAJ32, AL049794.1, A2ML1, RP11-3K24.2, ZNF430, SASH3, F5, ILDR1, MTND4P7, ZNF33A, MAGEB10, ZNF10, TENT5C, RP11-492I2.1,
AC010980.2, ZDHHC11B, RPL39P28, FUT3, RP11-147I3.1, PVRIG, OR4F13P, RPL35P6, FBXO11, CLPS, HSH2D, SKAP1, MS4A6A, CYCSP23, TMPRSS11A, NEURL1, ASGR2, HIGD1AP14, SPMIP5, KLF3P1, PLG, NCF1B, ZNF682, SUGT1P2, RP11-271C24.3,
ATP5MKP1, PCDHB16, FADS2B, RP11-190C22.1, AL353662.1, EIF1P1, AC074338.4, ITIH4, DIRC3, RP11-102M11.1, AL132640.1, AC006042.8, HMGN2P34, RP11-347H15.3, CEP85L, RP11-420K14.1, AC068044.1, FCGR1CP, FOXI3, SETP7, CYCSP1, RPS29P12, HMGB3P18, SRRM1P3, TRAV5,
NCF1, RP3-477M7.5, ALOX5, TMPRSS11CP, SSX5, CCL8, C1DP4, AOC1, TPSD1, TRAJ4, EFCAB14P1, CTD-2509G16.1, MTCO2P33, CYCSP30, CTD-2057J6.2, RP11-174N3.4, LAIR2, OR10AA1P, HIGD1AP3, RNF180, CMSS1, HMGN2P9, GS1-115M3.4, COX6B1P3, RPL21P24,
RP11-589N15.1, RP13-198D9.4, RPSAP73, RP11-790I12.6, TEX14, CTD-2309H9.4, GARIN4, TMPOP1, RP11-704M14.2, RP11-829H16.1, SMIM11P1, RP11-331H13.1, CASP8AP2, RP11-63A23.2, CTD-2006C1.13, CTD-2200P10.3, CLEC12A, CTD-2647E9.1, PTP4A1P5, RP11-618I10.3, NDUFB9P1, EMX1, H2BC2P, SMIM35, RPL17P11,
ZAR1L, RP11-158I9.1, FRMD8P1, RP11-164O23.5, RP11-15P13.1, KLF2P1, ATCAY, SULT6B1, RP11-622A1.1, RP11-446P9.1, LGALS7B, RP11-1217F2.1, EIF4E2P2, GPR55, DPPA5P1, MEP1B, AC004920.2, GOLGA8F, MYBPC2, FCGR1A, AKNA, RP11-14K2.1, NDUFS5P3, AGGF1P6, GPR65,
CRLF2, MRPL40P1, RP11-791G16.5, RP11-480N24.4, TERB1, ITGB2, C1GALT1P1, TTLL10, CYCSP43, CYCSP44, RP11-141C7.5, RPL37P10, RP11-68I18.2, RPL31P9, RP11-561N12.2, FOXE1, RP11-834C11.12, CDKL3, SEC14L4, GAPT, GPATCH11P1, CCNT2, MRPS18CP4, RPL21P122, RP11-178C3.1,
RP11-366M4.17, AGGF1P9, MIOX, AC009362.2, AC007325.1, RP11-156G14.6, TMEM114, RP6-22P16.1, TUBD1, VAV1, XTBD1P2, GFI1, RPL37P1, RPS19P3, BRWD3, RPS19P1, TPPP, RP11-457M11.6, GOLGA8G, MTCO3P8, GZMA, SDR42E2, OR2T11, RPS26P43, FAM133CP,
FXYD3, TRBJ2-1, RP11-402P6.6, RPL13AP, CYCSP28, ZNF518A, RP11-268I9.4, HIGD1AP12, CTD-3236F5.1, CTD-2353N24.1, FAM178B, RPL31P7, ZNF735, RP3-370M22.8, HDIP1, BAAT, CPA3, SPAG11B, AC025750.5, CTC-470C15.1, CNBD2, BARX1, GDF5-AS1, ZNF253, SYTL3,
SNRPEP5, C19orf38, RPL37P2, FCGR1BP, TCHH, NDUFB4P12, CD6, CTD-3066C23.1, ZNF92, RGS2, RP5-1118D24.2, RP13-444K19.1, HCG4P11, FOXH1, CICP12, RPL30P11, EIF3KP3, RPL39P33, AC007906.1, RP4-799P18.5, SH3GL3, RP5-1174J21.1, ZNF680P1, PAEP, ELOCP33,
KCNA1, CST5, PARP8, POLR3GP1, RP5-828K20.1, C1DP3, GPR42, MMAA, CTD-2299I21.1, RPS15AP18, CXCR6, AL356053.1, CTC-398G3.1, RP5-875O13.6, EVI2A, CEBPA, ZNF793, RP1-273G13.2, RP4-814D15.2, GPR19, PLEKHM3, FDX1, FAM238A, AC092651.1, NRN1L
